Organism: Mus musculus
Source: Gene Ontology annotations
Aspect: biological process
Evidence codes: IMP mutant phenotype

Genes annotated directly (2):
- Kcnq2 (potassium voltage-gated channel, subfamily Q, member 2): acts upstream of or within, IMP PMID:20885443
- Kcnq3 (potassium voltage-gated channel, subfamily Q, member 3): acts upstream of or within, IMP PMID:20885443

GO term: apoptosome assembly
The aggregation, arrangement and bonding together of the apoptosome, a multisubunit protein complex involved in the signaling phase of the apoptotic process.
Identifier: GO:0097314
Synonyms: apoptosome formation
Parent terms: is a protein-containing complex assembly; part of apoptotic signaling pathway
